# MSa

Organism: Caenorhabditis briggsae
Source: WormBase anatomy annotations

embryonic cell

Genes expressed here (1):
- Cbr-pop-1 (Protein CBR-POP-1): WBPaper00032323

Identifier: WBbt:0006086
Parent terms: is a embryonic cell
